Organism: Homo sapiens
Source: Harmonizome dataset HMDB Metabolites of Enzymes
Set type: metabolite
Association: protein-metabolite associations by manual literature curation
Measurement: association by literature curation

Genes (108):
PRKCA, CEL, UNC13B, PLEKHM1, DEF8, PLCD3, CDS2, DGKK, DAGLA, AGK, PLCZ1, PLCB3, MOGAT3, UNC13A, PNLIPRP3, PRKCE, PNPLA2, SLC27A1, RASGRP1, PNPLA3, UNC13C, PLPP2, RASGRP4, PNLIPRP2, KSR1,
PLPP1, PCYT1A, KSR2, TRPC3, DGKB, PRKCI, RAPGEF2, AWAT2, ARHGAP29, PRKCH, LIPC, ARHGEF2, RASGRP2, ROCK2, RASSF1, GMIP, PLCH1, SGMS2, PNPLA4, STAC3, LPL, SGMS1, DGKI, LIPF, PLEKHM3,
PRKCG, MOGAT1, AWAT1, LIPE, PLCB2, PGS1, PRKCZ, CDS1, TRPC7, CDC42BPB, PLCG2, DGKD, GAL3ST1, PLCB4, VAV3, PLCD1, PRKCD, PLCD4, VAV2, DGKG, ARHGAP45, DGAT2, DGKH, DGKQ, PNLIPRP1,
PRKD1, TNS2, TRPC6, RAF1, BRAF, ARHGEF28, CIT, DGAT1, PLCE1, CDC42BPA, AKAP13, PLCB1, PRKCB, MYO9B, ARAF, PRKCQ, CHPT1, CDC42BPG, DGAT2L6, DGKA, PLCG1, LIPG, PRKD2, DGKE, PNLIP,
PLPP3, PITPNM1, CDIPT, MOGAT2, PRKD3, ROCK1, DAGLB, PLCH2

Set: DG(18:1n7/0:0/18:3n3)
Link: http://www.hmdb.ca/metabolites/HMDB56191
